Organism: Homo sapiens
Source: Harmonizome dataset DepMap CRISPR Gene Dependency
Set type: cell line
Association: gene-cell line associations by sensitivity of cell line to gene knockdown
Measurement: relative cell proliferation

Genes (511):
CMSS1, CNPPD1, ZSCAN10, TOMM34, AHSG, JAG1, DNAAF8, AGO1, MSN, TENT4A, NFIX, CHAD, IFIT1B, TNFRSF12A, POU5F1, DNASE1L2, UBALD1, IFT38, WDR89, RABL3, FAM193A, WASHC4, HCFC2, USP42, FAM114A2,
PAQR4, ASB7, NAXE, RAB40C, PRKX, INPP5K, FXR2, NOXO1, FAM3A, MUC5B, WDR93, GATA6, C1QTNF6, IL32, LRRC56, OR1F1, MARK4, MET, CLDN9, EBF4, PDGFRA, MMP25, KLHL7, RAB17, MEGF9,
CDIP1, NEGR1, DAGLA, ZNF138, C16orf89, OTULIN, CCDC106, SERP1, PITHD1, EVA1B, CFAP61, ZNF513, KLHDC4, SLC22A4, DDX31, IRF1, GCFC2, FOXG1, ITPRIP, SCX, TASOR, AGO3, ARRB2, NSUN5, TRAM2,
TMEM263, DGKI, COL9A1, ARFGAP1, SCRIB, COMMD2, LRP12, LGALSL, RARB, CD44, BICDL2, DLX2, OR10G9, CORO7, WDR11, RASSF1, MORC2, TIAM2, PDZD8, WASHC5, ZNF200, ACSF2, MYO1C, FAM174C, CNIH1,
ZNF100, ZSCAN25, BROX, SURF2, ALG9, C16orf90, OR2T10, VENTX, NME3, CEMP1, CCDC88A, SURF4, ATP1B1, TBC1D20, LCN12, SEC24A, ZNF789, SOS2, ATAD2B, PRR23B, SCFD2, SRL, SUMO3, CPD, CYBC1,
HCFC1R1, IL1R2, SPG21, GZF1, STK36, TEPSIN, GRID2IP, GOLGA1, CDK5R2, AGO4, HRAS, TFCP2, PWWP2B, APEX2, DNAJB9, ZNF490, CEP95, S100B, RAB18, BASP1, AGTR2, RBM12B, PDGFRB, SYNGAP1, NRBP2,
TSLIG2, ZNF865, FAM193B, ALKBH8, MNMIP1, MYCBP, SIGIRR, GUSB, NECAP1, SEPHS1, TSPAN4, PPHLN1, STPG4, OCLN, GAB1, OXGR1, BEND7, GPC2, ALOX12B, ZW10, TAS2R5, PER2, RMND5B, CRIPT, RAB20,
USF3, SNX19, ZNRD2, PCSK1N, TBC1D5, SSBP4, OXCT1, ASB1, STUB1, MDM4, MSL3, B3GNT5, PTPN20, HAGH, TAS2R4, TRIM40, HMGXB4, GOLGA2, MOCS2, MPDU1, UBE2R2, BLZF1, FAM124B, NLRP13, RAB3GAP1,
GPR132, SPSB3, ZNF837, ACHE, GBP2, ICA1, SAR1A, CRK, RAB3GAP2, NIBAN3, ASNS, COPS9, OR5K1, NXPE3, B3GALT1, PRSS27, HK3, PGPEP1, PRRT4, NUB1, FIZ1, LYPLAL1, HDGFL3, PYGL, GLIS2,
TRPM8, TYW1, DEPP1, SPATA20, MYO1A, PTK6, PSD3, GABRA6, DOCK7, JUN, SMURF1, MAP10, FRZB, CCDC15, NAA60, FASTK, WASHC3, PLAA, GIGYF1, GNS, GDF1, CHGB, KLF8, CABP1, FURIN,
PIH1D1, CKAP2, KRTAP10-11, VCAN, MYL6, HRC, COMT, RADIL, TOMM5, ALKBH3, B4GALT3, DMAC2L, MOB3C, UBE2J1, FBXL22, ORM1, ZSCAN22, ZNF236, RHBDL1, G3BP1, ZSWIM8, TTC39A, RAB40AL, FAM91A1, ACYP2,
MAGEB16, ARL8B, MATCAP1, ZDHHC16, TCF25, KCNS1, OCM, SOWAHD, TMCO6, MSX1, CNOT11, CPNE9, ADAMTS15, EIPR1, COX4I2, SHROOM1, AZIN2, AMDHD2, ALG3, VLDLR, RBIS, XPA, ELOVL3, SGCZ, PCDH7,
TNNI1, BRWD1, OR2B11, PILRA, MON2, ENDOG, F11, SMIM17, IL13, RNF130, PARP16, DAND5, KMT2E, TSN, BAG1, NPVF, PASK, RNF24, LMNA, B3GALNT2, ASB11, MOB3A, TBC1D22B, MTMR8, PTGES3,
THAP5, TNNT2, RAB31, TMEM52, PATE4, WDR4, CAMTA1, AASDH, GATAD2A, SLC4A3, FAM120A, IL3, BTBD16, OPTC, ABCA2, UBXN1, PPP1R12C, DGKD, C3orf38, GLT8D2, VWC2, DCAF12, GTF2H5, B3GALNT1, TMEM74B,
SERPINE1, PPP1R26, GOLGA8N, QRICH1, NEURL1B, ARL11, PDC, LRIT1, TINAGL1, SMPD4, MAPK8IP3, TMEM51, MEMO1, BBS10, ACTA1, WDR90, FRMD1, ZNF577, RAB26, HPDL, DRC2, ZNF418, PHF21A, TFAP4, ZNF511,
IFITM1, ZNF622, ZFP91, HDGFL1, IRGM, STK4, UBLCP1, DSCC1, LARP1, KMT2A, GPBP1, CRAMP1, DECR2, COMMD5, APCDD1, DNAH5, MMRN2, DIRAS1, ARHGAP39, H4C2, BCL3, TOP1MT, SLC38A10, C6orf118, COL2A1,
TBC1D22A, MAP2K2, IRF5, CIB3, TMEM223, CLDN6, OXCT2, PCDHGA7, EPO, DYTN, GPR37L1, RAB33A, ALG8, CDK10, RAB35, ZNF417, WDR53, POC1A, SOX9, MORC1, BAMBI, DPM2, DPY19L4, MUC16, SLC49A4,
TSLIG3B, IL12A, PNPLA7, L2HGDH, GOLM1, CXorf38, CHMP1A, G6PD, ERAP1, KCTD18, ANKRD52, EGLN1, RSAD1, ZFP1, UIMC1, TYRP1, CACNA2D3, TMEM39A, HAGHL, NUDT1, NFRKB, CTSO, DBT, LDB1, BPNT1,
DOLPP1, FRK, C1QTNF1, GMIP, SLC25A25, ZNF428, WDR27, ECI2, OTOS, LEMD3, TRAPPC12, ZNF746, RNLS, ANKMY2, ATP2C1, ST6GALNAC1, NLRP6, ZFYVE1, CCND3, ZNF239, STYX, WWP1, HLA-F, BLOC1S5, SSBP2,
NEMP1, SLC25A42, C2orf66, DUSP12, ZBTB7A, CYTH4, JCHAIN, ARFGAP3, CC2D2A, EDN2, KDSR, EXT1, ARMC10, ATXN7L3, COMMD3, SLK, ITGA1, RASSF5, ANXA5, TMEM125, MT1G, ATP4B, GABARAP, HEATR3, RAF1,
GNL1, LUC7L2, KPNA1, SHOC2, FXR1, PSORS1C1, ZNF485, PHF7, RILP, TMED5, BAZ1B

Set: U343
Glioblastoma cell line (Cancer Dependency Map)
Link: https://depmap.org/portal/cell_line/ACH-000036
